Delonix regia: curated Gene Ontology annotations
Source: UniProt-GOA
Evidence codes: IDA direct assay

D-glucose binding (molecular function, GO:0005536)
- P83511 (Lectin): enables, IDA PMID:12168698

manganese ion binding (molecular function, GO:0030145)
- P83511: enables, IDA PMID:12168698

serine-type endopeptidase inhibitor activity (molecular function, GO:0004867)
- P83667 (Kunitz-type serine protease inhibitor DrTI): enables, IDA PMID:11397427

cell-cell adhesion (biological process, GO:0098609)
- P83511: involved in, IDA PMID:12168698
